GO term: histone butyryltransferase activity
Species: Canis lupus familiaris
Database: Gene Ontology annotations
Description: Catalysis of the reaction: butyryl-CoA + histone = CoA + butyryl-histone.
Identifier: GO:0140069
Parent terms: is a peptide butyryltransferase activity; is a histone modifying activity
Aspect: molecular function
Evidence codes: IEA electronic annotation

Genes annotated directly (1):
- EP300 (E1A binding protein p300): enables, IEA
